Organism: Homo sapiens
Source: miEAA, NPInter mature

microRNAs (13):
- hsa-miR-452-3p
- hsa-miR-155-3p
- hsa-miR-1226-3p
- hsa-miR-4279
- hsa-miR-19b-1-5p
- hsa-miR-3126-3p
- hsa-miR-2116-3p
- hsa-miR-363-3p
- hsa-miR-3148
- hsa-miR-483-3p
- hsa-miR-548t-5p
- hsa-miR-634
- hsa-miR-642a-5p

microRNA set: SSU72
